GO term: 1-phosphatidylinositol-4,5-bisphosphate 3-kinase activity
Species: Macaca mulatta
Database: Gene Ontology annotations
Description: Catalysis of the reaction: a 1-phosphatidyl-1D-myo-inositol 4,5-bisphosphate + ATP = a 1-phosphatidyl-1D-myo-inositol 3,4,5-trisphosphate + ADP + H+.
Identifier: GO:0046934
Synonyms: phosphatidylinositol-4,5-bisphosphate 3-kinase activity
Parent terms: is a phosphatidylinositol kinase activity
Aspect: molecular function
Evidence codes: IBA biological aspect of ancestor; IEA electronic annotation

Genes annotated directly (6):
- PIK3C2A (phosphatidylinositol-4-phosphate 3-kinase catalytic subunit type 2 alpha): enables, IEA
- PIK3CA (phosphatidylinositol-4,5-bisphosphate 3-kinase catalytic subunit alpha): enables, IEA; IBA
- PIK3CB (phosphatidylinositol-4,5-bisphosphate 3-kinase catalytic subunit beta): enables, IEA
- PIK3CD (phosphatidylinositol-4,5-bisphosphate 3-kinase catalytic subunit delta): enables, IEA
- PIK3CG (phosphatidylinositol-4,5-bisphosphate 3-kinase catalytic subunit gamma): enables, IBA; IEA
- PIK3R6 (phosphoinositide-3-kinase regulatory subunit 6): contributes to, IEA
